xeroderma pigmentosum group C
Caenorhabditis elegans, Alliance of Genome Resources disease annotations

A xeroderma pigmentosum characterized by increased propensity to develop malignant melanoma that has material basis in mutation in the XPC gene on chromosome 3p25.

Identifier: DOID:0110844
Synonyms: Xeroderma Pigmentosum, Complementation Group C; xeroderma pigmentosum III; XP3; XPC; XPCC; XP group C
Parent terms: is a xeroderma pigmentosum
Evidence codes: IEA electronic annotation

Associated genes (1):
- xpc-1 (XPC (Xeroderma Pigmentosum group C) DNA repair gene homolog): implicated via orthology, IEA based on XPC (Hsa), Xpc (Mmu)
